ARX (aristaless related homeobox)
Homo sapiens, ChEA3 tissue library, circulatory

Content: genes co-expressed with the factor in samples of this tissue

Co-expressed genes (300):
Z97634.3 OR9Q1 IFNL3P1 MYO3B LYPD4 KLHDC7A SYT12 HTATSF1P1 RP5-928E24.4 UBTFL11 RP11-629F19.1 CACNA1E GGT6 LRRC4C GRM3 AC013470.8 CRB1 KAT7 ASIC2 RP11-492D6.3 SLITRK2 CIROZ RP1-296G17.3 HMGN2P17 HOMER2
TBR1 AC004386.4 AC091493.1 RP11-113I24.1 AC013474.4 NMD3 NEK8 RP11-401N16.2 MARCHF6 TCF24 EEF1A1P31 AC073055.2 CNOT7 RP11-154D6.2 ARHGAP44 AMER3 G6PC2 APOOL OR51E2 SIX3 ZNF688 GJD2 SLC25A48 OPRK1 SENP7
TBX6 DPP6 NUTF2 PPIL6 GCM1 SLC17A8 CNEP1R1 CTD-2369P2.10 ABC13-47656900H15.1 MIX23 METTL2A RP11-480I12.9 LDLRAD1 ADAM29 RIPPLY3 LLNLF-187D8.1 RP11-613H2.2 ARHGEF26 PATJ FFAR2 FAM110D KB-1980E6.2 CICP27 STK31 PLAG1
SLC3A1 RIC8B PNPLA1 BICDL2 AARS1P1 ABC12-47043100G14.2 ABHD17AP7 AC003958.6 AC004062.2 AC004866.1 AC005040.3 AC005042.1 AC005176.1 AC005176.3 AC005178.1 AC005626.3 AC005741.2 AC005777.3 AC005794.1 AC006070.12 AC006133.7 AC006328.1 AC006328.9 AC006335.10 AC006390.4
AC006499.9 AC007115.3 AC007322.1 AC007322.3 AC007322.5 AC007742.3 AC007967.2 AC007967.4 AC008622.1 AC008641.1 AC008984.7 AC009161.1 LINC03052 AC009237.6 AC009477.7 AC009480.4 AC009491.1 AC009892.2 AC009947.5 AC009969.1 AC010086.5 AC010141.1 AC010141.6 AC010141.8 AC010154.2
AC010518.2 AC010518.3 AC011233.2 AC011380.1 AC012005.2 AC012075.1 AC012363.1 AC013410.2 AC013442.1 AC015818.6 AC016734.1 AC018696.4 AC018880.1 AC018902.1 AC019185.3 AC022210.1 AC023274.4 AC023274.6 AC024082.3 AC026449.1 AC027124.2 AC027124.3 AC053503.2 AC055866.1 AC062016.3
AC063956.1 AC063956.2 AC068287.1 AC069499.1 AC073130.2 AC073464.6 AC078974.2 AC087499.8 AC087651.1 AC090955.5 AC091069.1 AC091304.1 AC092170.1 AC092601.1 AC092628.3 AC097463.2 AC097499.2 AC098784.1 AC103563.3 AC103563.6 AC104581.1 AC105009.1 AC106901.1 AC112719.1 AC114755.2
AC126407.1 AC127391.3 AC133104.2 AC136616.3 AC137675.1 AC138623.1 AC171558.2 ADAM20P3 AF196972.10 AF228730.5 AF238380.8 AGPAT5P1 AL031601.4 AL049872.1 AL135842.1 AL138751.1 AL158839.1 AL162426.1 AL356135.1 AL591704.7 AL645922.1 AP000244.11 AP000350.8 AP000567.27 AP000648.3
AP000705.6 AP000859.4 AP001506.1 AP001888.1 AP006294.2 AP1B1P2 APOOP3 ARAFP1 ARAFP2 ARAFP3 ARL2BPP7 ARL2BPP8 ARL5AP1 ATP5MC1P8 ATP6V0E1P4 B3GNT2P1 BCRP9 BNIP3P31 BOD1P2 BOLA3P1 BPY2DP BRD9P1 BRK1P2 BRWD1P1 BRWD1P2
BTBD7P2 BTG4P1 BUB1P1 C1QL1P1 CDRT15P5 C2orf69P4 CALML5 CDY12P CDY13P CDY14P CDY15P CDY17P CDY19P CDY1B CDY23P CDY2B CDY5P CDY8P CDY9P CEND1P1 CFTRP3 CH17-132F21.4 CH17-184J24.2 CH17-184J24.3 CH17-184J24.4
CH17-184J24.5 CH17-212P11.6 CH17-212P11.8 CH17-220P3.1 CH17-220P3.2 CH17-220P3.3 CH17-223I5.1 CH17-223I5.10 CH17-223I5.7 CH17-333M13.2 CH17-60O17.6 CHEK2P3 CHEK2P4 CLUHP2 COX6CP8 CR753845.1 CR759815.1 CR847794.1 CRIP1P1 CRYGEP CRYGGP CST11 CST9LP2 CSTP1 CT45A8
CT45A9 CT476828.1 CT476828.10 CT476828.11 CT476828.12 CT476828.13 CT476828.14 CT476828.15 CT476828.16 CT476828.17 CT476828.18 CT476828.19 CT476828.2 CT476828.22 CT476828.23 CT476828.24 CT476828.25 CT476828.3 CT476828.4 CT476828.6 CT476828.7 CT476828.8 CT476828.9 CT47A1 CT47A10
